microcephaly with lissencephaly and/or hydranencephaly
Homo sapiens, GenCC gene-disease validity submissions

Identifier: MONDO:0700116

Genes (1):
- NDE1 (nudE neurodevelopment protein 1): definitive (autosomal recessive, ClinGen) PMID:11163258 PMID:15473967; strong (autosomal recessive, PanelApp Australia) PMID:30637988
